Organism: Caenorhabditis elegans
Source: WormBase phenotype annotations

Genes whose perturbation gives this phenotype (1):
- him-4 (EGF-like domain-containing protein;Ig-like domain-containing protein): (allele) WBPaper00038412

Phenotype: asymmetric chromosome segregation
Chromosomes are not segregated symmetrically during mitosis.
Identifier: WBPhenotype:0002040
Parent terms: is a mitotic chromosome segregation variant
